POM121C
Homo sapiens, miEAA, miRTarBase mature

microRNAs (60):
hsa-let-7b-5p, hsa-miR-1-3p, hsa-miR-1255b-2-3p, hsa-miR-130a-5p, hsa-miR-1587, hsa-miR-15a-5p, hsa-miR-15b-5p, hsa-miR-16-5p, hsa-miR-184, hsa-miR-195-5p, hsa-miR-2110, hsa-miR-2355-5p, hsa-miR-2392, hsa-miR-23a-3p, hsa-miR-23b-3p, hsa-miR-23c, hsa-miR-2467-3p, hsa-miR-29b-2-5p, hsa-miR-3125, hsa-miR-3154, hsa-miR-3158-5p, hsa-miR-3163, hsa-miR-340-5p, hsa-miR-3620-5p, hsa-miR-3678-3p,
hsa-miR-3916, hsa-miR-3925-5p, hsa-miR-3942-3p, hsa-miR-424-5p, hsa-miR-4261, hsa-miR-4271, hsa-miR-4475, hsa-miR-4492, hsa-miR-4498, hsa-miR-451b, hsa-miR-4533, hsa-miR-4656, hsa-miR-4675, hsa-miR-4725-3p, hsa-miR-4741, hsa-miR-4797-5p, hsa-miR-497-5p, hsa-miR-499a-3p, hsa-miR-499b-3p, hsa-miR-5001-5p, hsa-miR-5007-3p, hsa-miR-5680, hsa-miR-589-5p, hsa-miR-6077, hsa-miR-6125,
hsa-miR-6507-5p, hsa-miR-651-3p, hsa-miR-6780b-5p, hsa-miR-6829-5p, hsa-miR-6838-5p, hsa-miR-6847-5p, hsa-miR-6859-5p, hsa-miR-7515, hsa-miR-762, hsa-miR-98-5p
